arthro-series glucosylceramide biosynthetic process
Caenorhabditis elegans, Gene Ontology annotations

The chemical reactions and pathways resulting in the formation of arthro-series glucosylceramides that begins with the synthesis of a tetrasaccharide core GalNAc-beta-1,4-GlcNAc-beta-1,3-Man-beta-1,4Glc-ceramide. This core can be further elongated with the sequential addition of various carbohydrate units.

Identifier: GO:0140269
Parent terms: is a glycosphingolipid biosynthetic process
Aspect: biological process
Evidence codes: ISS sequence or structural similarity

Genes annotated directly (1):
- bre-3 (Beta-1,4-mannosyltransferase bre-3): involved in, ISS
